# layer formation in cerebral cortex

Organism: Canis lupus familiaris
Source: Gene Ontology annotations
Aspect: biological process
Evidence codes: IEA electronic annotation

The detachment of cells from radial glial fibers at the appropriate time when they cease to migrate and form distinct layer in the cerebral cortex.

Genes annotated directly (1):
- DAB2IP (DAB2 interacting protein): involved in, IEA

Identifier: GO:0021819
Parent terms: is a anatomical structure formation involved in morphogenesis; part of cerebral cortex radial glia-guided migration
